Organism: Homo sapiens
Source: miEAA, miRWalk Diseases mature

microRNAs (49):
- hsa-miR-516a-5p
- hsa-miR-610
- hsa-miR-29b-3p
- hsa-let-7a-5p
- hsa-miR-409-3p
- hsa-miR-331-3p
- hsa-miR-106a-3p
- hsa-miR-106b-5p
- hsa-miR-516b-3p
- hsa-miR-125a-5p
- hsa-miR-27a-3p
- hsa-miR-221-3p
- hsa-miR-451a
- hsa-miR-650
- hsa-miR-106b-3p
- hsa-miR-34c-5p
- hsa-miR-101-3p
- hsa-miR-34b-3p
- hsa-miR-16-5p
- hsa-miR-512-5p
- hsa-miR-222-3p
- hsa-miR-218-5p
- hsa-miR-130b-3p
- hsa-miR-93-5p
- hsa-miR-146a-5p
- hsa-miR-516a-3p
- hsa-miR-126-3p
- hsa-miR-23a-3p
- hsa-miR-522-3p
- hsa-miR-148b-3p
- hsa-miR-143-3p
- hsa-miR-9-5p
- hsa-miR-375-3p
- hsa-miR-107
- hsa-miR-21-5p
- hsa-miR-182-5p
- hsa-miR-10b-5p
- hsa-miR-223-3p
- hsa-miR-34a-5p
- hsa-miR-150-5p
- hsa-miR-181c-5p
- hsa-miR-25-3p
- hsa-miR-15b-5p
- hsa-miR-34b-5p
- hsa-miR-22-3p
- hsa-miR-148a-3p
- hsa-miR-663a
- hsa-miR-106a-5p
- hsa-miR-199a-5p

microRNA set: Stomach Neoplasms
